GO term: activation of protein kinase activity
Species: Homo sapiens
Database: Gene Ontology annotations
Description: Any process that initiates the activity of an inactive protein kinase.
Identifier: GO:0032147
Parent terms: is a positive regulation of protein kinase activity
Child terms with annotated genes: activation of transmembrane receptor protein tyrosine kinase activity (3); activation of NF-kappaB-inducing kinase activity (14); activation of protein kinase B activity (8); activation of protein kinase A activity (5); activation of Janus kinase activity (4); activation of protein kinase C activity (2)
Aspect: biological process
Evidence codes: IDA direct assay; IMP mutant phenotype

Genes annotated directly (13):
- CALCA (calcitonin related polypeptide alpha): involved in, IDA PMID:17983652
- CCDC88A (coiled-coil and HOOK domain protein 88A): involved in, IDA PMID:21954290
- ECT2 (epithelial cell transforming 2): involved in, IDA PMID:15254234
- KIF14 (kinesin family member 14): involved in, IMP PMID:24784001
- MT-RNR1 (mitochondrially encoded 12S RNA): involved in, IDA PMID:25738459
- RIPK1 (receptor interacting serine/threonine kinase 1): involved in, IMP PMID:22817896
- RIPK3 (receptor interacting serine/threonine kinase 3): involved in, IMP PMID:22817896
- SESN2 (sestrin 2): acts upstream of or within, IDA (has input AKT1) PMID:31915252; IMP (has input AKT1) PMID:31915252
- STK11 (serine/threonine kinase 11): acts upstream of or within, IDA PMID:18854309 | involved in, IMP (has input GSK3B) PMID:15731909
- STRADA (STE20 related adaptor alpha): involved in, IDA PMID:12805220
- STRADB (STE20 related adaptor beta): involved in, IDA PMID:14517248
- TOM1L1 (target of myb1 like 1 membrane trafficking protein): involved in, IDA (has input FYN; has input SRC) PMID:16479011
- TPX2 (TPX2 microtubule nucleation factor): involved in, IDA PMID:14580337

Further genes annotated to more specific terms (35):
- ADCY8 (adenylate cyclase 8)
- ANGPT1 (angiopoietin 1)
- CARD10 (caspase recruitment domain family member 10)
- CARD14 (caspase recruitment domain family member 14)
- CHRNA7 (cholinergic receptor nicotinic alpha 7 subunit)
- COPS8 (COP9 signalosome subunit 8)
- DYNAP (dynactin associated protein)
- FGF1 (fibroblast growth factor 1)
- GAS6 (growth arrest specific 6)
- IGF1 (insulin like growth factor 1)
- ITGB1BP1 (integrin subunit beta 1 binding protein 1)
- JAK2 (Janus kinase 2)
- LEP (leptin)
- LTA (lymphotoxin alpha)
- LTB (lymphotoxin beta)
- LTBR (lymphotoxin beta receptor)
- MT3 (metallothionein 3)
- NRG1 (neuregulin 1)
- PIBF1 (progesterone immunomodulatory binding factor 1)
- PILRB (paired immunoglobin like type 2 receptor beta)
- PPIA (peptidylprolyl isomerase A)
- PRKAR1A (protein kinase cAMP-dependent type I regulatory subunit alpha)
- PRKAR1B (protein kinase cAMP-dependent type I regulatory subunit beta)
- PRKAR2A (protein kinase cAMP-dependent type II regulatory subunit alpha)
- PRKAR2B (protein kinase cAMP-dependent type II regulatory subunit beta)
- PRLR (prolactin receptor)
- PTK2B (protein tyrosine kinase 2 beta)
- TLR3 (toll like receptor 3)
- TLR6 (toll like receptor 6)
- TNFRSF10A (TNF receptor superfamily member 10a)
- TNFRSF10B (TNF receptor superfamily member 10b)
- TNFRSF1A (TNF receptor superfamily member 1A)
- TNFRSF1B (TNF receptor superfamily member 1B)
- TNFSF15 (TNF superfamily member 15)
- ZFP91 (ZFP91 zinc finger protein, atypical E3 ubiquitin ligase)
